# spastic paraplegia 18a, autosomal dominant

Organism: Homo sapiens
Source: GenCC gene-disease validity submissions

Genes (1):
- ERLIN2 (ER lipid raft associated 2): strong (autosomal dominant, PanelApp Australia) PMID:29528531 PMID:32094424

Identifier: MONDO:0957788
